# Cole-Carpenter syndrome

Organism: Drosophila melanogaster
Source: Alliance of Genome Resources disease annotations
Evidence codes: IEA electronic annotation

An osteogenesis imperfecta characterized by craniosynostosis, communicating hydrocephalus, ocular proptosis, marked postnatal growth failure, and distinctive facial appearance.

Associated genes (2):
- Pdi (Protein disulfide isomerase): implicated via orthology, IEA based on P4HB (Hsa)
- Sec24CD (Secretory 24CD): implicated via orthology, IEA based on SEC24D (Hsa)

Identifier: DOID:0060438
Synonyms: bone fragility with craniosynostosis, ocular proptosis, hydrocephalus, and distinctive facial features
Parent terms: is a hydrocephalus; is a osteogenesis imperfecta; is a syndrome; is a craniosynostosis; is a Eye Abnormalities
